# MYO3B

Organism: Homo sapiens
Source: miEAA, miRTarBase mature

microRNAs (2):
hsa-miR-1-3p hsa-miR-335-5p
